Organism: Homo sapiens
Source: miEAA, NPInter mature

microRNAs (1):
- hsa-miR-106a-3p

microRNA set: RP11-523H20.2
